# T cell, Peripheral blood, Leukemia

Organism: Homo sapiens
Source: CellMarker 2.0
Tissue: Peripheral blood
Condition: Leukemia

Marker genes (1):
- CD3D (CD3 delta subunit of T-cell receptor complex): experiment (PMID 31792411)

Cell Ontology: CL:0000084
Papers: Single-cell multiomic analysis identifies regulatory programs in mixed-phenotype acute leukemia. Nature biotechnology 2019 (PMID 31792411)
